cerebral cortex marginal layer
Mus musculus, Alliance of Genome Resources curated wild-type expression

Identifier: EMAPA:17546
Parent terms: part of cerebral cortex
Aspect: anatomical structure

Genes expressed here (387):
- 9130024F11Rik: (TS22, RNA in situ) PMID:17953485
- A130014H13Rik: (TS23, RNA in situ) PMID:21267068
- Abat: (TS22, RNA in situ) PMID:34321999
- Abcc8: (TS23, RNA in situ) PMID:21267068
- Abtb3: (TS23, RNA in situ) PMID:21267068
- Ackr3: (TS22, RNA in situ) PMID:34321999; (TS22, RNA in situ) PMID:21220100; 3 more
- Ackr4: (TS23, RNA in situ) PMID:21267068
- Adam17: (TS23, immunohistochemistry) PMID:23755270; (TS22, immunohistochemistry) PMID:23755270; 1 more
- Adamts18: (TS23, RNA in situ) PMID:21267068
- Add2: (TS23, RNA in situ) PMID:21267068
- Adgrb3: (TS23, RNA in situ) PMID:21267068
- Angel1: (TS23, RNA in situ) PMID:21267068
- Arhgap11a: (TS23, immunohistochemistry) PMID:36924763; (TS21, immunohistochemistry) PMID:36924763; 3 more
- Arhgap15: (TS22, knock-in reporter) PMID:36568982
- Arhgap44 (Rho GTPase activating protein 44): (TS23, RNA in situ) PMID:21267068
- Arx: (TS21, RNA in situ) PMID:21368052; (TS21, immunohistochemistry) PMID:12379852; 4 more
- Atp1b1: (TS23, RNA in situ) PMID:21267068
- Atp6v1b1: (TS23, RNA in situ) PMID:21267068
- Axin2: (TS22, knock-in reporter) PMID:18957545
- Bach2: (TS23, RNA in situ) PMID:21267068
- Baiap2: (TS23, RNA in situ) PMID:21267068
- Barhl2: (TS22, RNA in situ) PMID:34321999
- Brinp1: (TS23, RNA in situ) PMID:21267068
- Cacna1e: (TS23, RNA in situ) PMID:21267068
- Cacna1h: (TS23, RNA in situ) PMID:21267068
- Cacna2d1: (TS23, RNA in situ) PMID:21267068
- Cacng8: (TS23, RNA in situ) PMID:21267068
- Cadm1: (TS24, immunohistochemistry) PMID:15862624
- Calb1: (TS22, immunohistochemistry) PMID:12379852; (TS22, immunohistochemistry) PMID:18448089; 7 more
- Calb2: (TS24, immunohistochemistry) PMID:7748558; (TS24, immunohistochemistry) PMID:22421355; 18 more
- Camk2a: (TS23, RNA in situ) PMID:21267068
- Camkv: (TS23, RNA in situ) PMID:21267068
- Cap2: (TS23, RNA in situ) PMID:21267068
- Carns1: (TS23, RNA in situ) PMID:21267068
- Cblb: (TS23, RNA in situ) PMID:21267068
- Ccl2: (TS23, RNA in situ) PMID:21267068
- Ccne1: (TS22, immunohistochemistry) PMID:20863901
- Cdh11: (TS24, RNA in situ) PMID:22102170; (TS22, RNA in situ) PMID:22102170
- Cdh12: (TS22, RNA in situ) PMID:22102170
- Cdh18: (TS24, RNA in situ) PMID:22102170; (TS22, RNA in situ) PMID:22102170
- Cdh19: (TS22, RNA in situ) PMID:22102170; (TS24, RNA in situ) PMID:22102170
- Cdh20: (TS22, RNA in situ) PMID:22102170; (TS24, RNA in situ) PMID:22102170
- Cdh24: (TS24, RNA in situ) PMID:22102170
- Cdh4: (TS22, RNA in situ) PMID:34321999; (TS22, RNA in situ) PMID:9367432
- Cdh6 (cadherin 6): (TS22, RNA in situ) PMID:22102170
- Cdh7: (TS22, RNA in situ) PMID:22102170; (TS24, RNA in situ) PMID:22102170
- Cdh9: (TS24, RNA in situ) PMID:22102170; (TS22, RNA in situ) PMID:22102170
- Chrm4: (TS22, RNA in situ) PMID:34321999
- Chrna7: (TS23, RNA in situ) PMID:21267068
- Chst8: (TS23, RNA in situ) PMID:21267068
- Clcn7: (TS23, RNA in situ) PMID:21267068
- Clmp: (TS23, RNA in situ) PMID:21267068
- Cntn2: (TS23, RNA in situ) PMID:21267068; (TS23, immunohistochemistry) PMID:12209834
- Cog1: (TS23, RNA in situ) PMID:21267068
- Comt: (TS24, immunohistochemistry) PMID:14614146
- Cotl1: (TS23, RNA in situ) PMID:21267068
- Cplx1: (TS23, RNA in situ) PMID:21267068
- Cpne2: (TS23, RNA in situ) PMID:21267068
- Cpt1c: (TS23, RNA in situ) PMID:21267068
- Crtac1: (TS23, RNA in situ) PMID:21267068
- Crym: (TS23, RNA in situ) PMID:21267068
- Ctnnd2: (TS23, RNA in situ) PMID:10753311
- Ctxn1: (TS23, RNA in situ) PMID:21267068
- Cux2: (TS24, RNA in situ) PMID:15238450; (TS23, RNA in situ) PMID:15238450; 3 more
- Cx3cl1: (TS22, RNA in situ) PMID:34321999
- Cxcl12 (C-X-C motif chemokine ligand 12): (TS22, RNA in situ) PMID:21220100; (TS24, RNA in situ) PMID:21220100
- Cxcr4: (TS23, RNA in situ) PMID:20681075; (TS24, RNA in situ) PMID:21220100; 6 more
- Cxxc4: (TS22, RNA in situ) PMID:34321999
- Cygb (cytoglobin): (TS23, RNA in situ) PMID:21267068
- D16Ertd472e: (TS22, immunohistochemistry) PMID:27404227
- D430041D05Rik: (TS23, RNA in situ) PMID:21267068
- Dab1: (TS24, immunohistochemistry) PMID:12586425
- Dab2ip: (TS23, RNA in situ) PMID:21267068
- Dbnl: (TS24, immunohistochemistry) PMID:30504273
- Dclk1: (TS21, immunohistochemistry) PMID:18231966
- Dcx: (TS22, RNA in situ) PMID:10399932; (TS21, immunohistochemistry) PMID:18651664; 3 more
- Ddhd1: (TS23, RNA in situ) PMID:21267068
- Ddx17: (TS22, RNA in situ) PMID:34321999
- Dennd2b: (TS23, RNA in situ) PMID:19843505
- Dgki: (TS23, RNA in situ) PMID:21267068
- Dgkz: (TS22, RNA in situ) PMID:34321999
- Disc1: (TS22, RNA in situ) PMID:14960334; (TS24, RNA in situ) PMID:14960334
- Disp2: (TS22, RNA in situ) PMID:34321999
- Dlx1: (TS23, immunohistochemistry) PMID:15229646; (TS22, RNA in situ) PMID:12379852; 3 more
- Dlx2: (TS24, knock-in reporter) PMID:12902388; (TS20, knock-in reporter) PMID:11060228; 4 more
- Dlx5: (TS22, RNA in situ) PMID:34321999; (TS22, RNA in situ) PMID:15238450; 1 more
- Dlx6: (TS22, RNA in situ) PMID:34321999
- Dlx6os1: (TS22, RNA in situ) PMID:34321999
- Dnajb5: (TS23, RNA in situ) PMID:21267068
- Dpp10: (TS22, RNA in situ) PMID:34321999; (TS22, RNA in situ) PMID:21862448
- Dpp6 (dipeptidylpeptidase 6): (TS22, RNA in situ) PMID:34321999
- Dpy19l1: (TS22, immunohistochemistry) PMID:22028030
- Dpysl5: (TS24, RNA in situ) PMID:18055048
- Draxin: (TS23, RNA in situ) PMID:21267068
- Drc3: (TS23, RNA in situ) PMID:21267068
- Dync1i1: (TS23, RNA in situ) PMID:21267068
- Ebf2: (TS20, RNA in situ) PMID:21368052; (TS21, RNA in situ) PMID:21368052
- Ebf3: (TS22, RNA in situ) PMID:34321999
- Efna2: (TS22, immunohistochemistry) PMID:28924206; (TS22, RNA in situ) PMID:28924206
- Efna5: (TS24, immunohistochemistry) PMID:20738842
- Efnb1: (TS24, immunohistochemistry) PMID:11306625; (TS22, immunohistochemistry) PMID:11306625
- Egfr: (TS23, immunohistochemistry) PMID:17159139
- Eif2b1 (eukaryotic translation initiation factor 2B, subunit alpha): (TS23, RNA in situ) PMID:21267068
- Emp1: (TS23, immunohistochemistry) PMID:10521561
- Emx2: (TS23, RNA in situ) PMID:20667915; (TS23, RNA in situ) PMID:17207666; 3 more
- Epha4: (TS23, immunohistochemistry) PMID:14516691
- Epha7: (TS22, RNA in situ) PMID:34321999
- Ephb1: (TS23, RNA in situ) PMID:7609620
- Ephb6: (TS22, RNA in situ) PMID:34321999
- Eps8: (TS23, RNA in situ) PMID:21267068
- Erbb4: (TS22, RNA in situ) PMID:34321999
- Exoc6: (TS23, RNA in situ) PMID:21267068
- Fgf13: (TS22, RNA in situ) PMID:16123981
- Fgf18: (TS22, RNA in situ) PMID:16123981
- Fig4: (TS23, RNA in situ) PMID:21267068
- Fkbp3: (TS23, RNA in situ) PMID:15908283
- Flrt2: (TS23, western) PMID:21673655
- Flrt3 (fibronectin leucine rich transmembrane protein 3): (TS22, RNA in situ) PMID:34321999
- Fosl2: (TS23, RNA in situ) PMID:21267068
- Foxo6: (TS24, RNA in situ) PMID:16326148; (TS22, RNA in situ) PMID:16326148
- Ftsj3: (TS23, RNA in situ) PMID:21267068
- Fut4: (TS20, immunohistochemistry) PMID:9174259
- Gabrb3: (TS22, RNA in situ) PMID:34321999
- Gad1: (TS22, immunohistochemistry) PMID:23437266; (TS21, knock-in reporter) PMID:19366869; 5 more
- Gad2: (TS22, RNA in situ) PMID:34321999
- Gap43: (TS24, immunohistochemistry) PMID:12091317
- Gas7: (TS23, RNA in situ) PMID:21267068
- Gfap (glial fibrillary acidic protein): (TS22, immunohistochemistry) PMID:7976186
- Gm5094: (TS23, RNA in situ) PMID:21267068
- Gnai1: (TS22, immunohistochemistry) PMID:33025585
- Gng7: (TS23, RNA in situ) PMID:21267068
- Gpm6a: (TS22, immunohistochemistry) PMID:1286213
- Gpr21: (TS23, RNA in situ) PMID:21267068
- Gpx2: (TS23, RNA in situ) PMID:21323725; (TS21, RNA in situ) PMID:21323725; 2 more
- Gria1: (TS22, RNA in situ) PMID:34321999
- Gria4: (TS22, RNA in situ) PMID:34321999
- Grip1 (glutamate receptor interacting protein 1): (TS22, RNA in situ) PMID:34321999
- Grm5: (TS22, RNA in situ) PMID:34321999
- Gtf2h5: (TS23, RNA in situ) PMID:21267068
- Gucy1a1 (guanylate cyclase 1, soluble, alpha 1): (TS23, RNA in situ) PMID:21267068; (TS22, RNA in situ) PMID:34321999
- Gucy1b1: (TS23, RNA in situ) PMID:21267068
- Gzmn: (TS23, RNA in situ) PMID:21267068
- Hdac2: (TS21, immunohistochemistry) PMID:18651664
- Hdac5: (TS23, RNA in situ) PMID:21267068
- Hivep2: (TS23, RNA in situ) PMID:21267068
- Hivep3: (TS22, RNA in situ) PMID:12001065
- Hmgn1: (TS23, RNA in situ) PMID:21267068
- Hs6st1: (TS23, RNA in situ) PMID:21267068
- Ifngr2: (TS23, RNA in situ) PMID:21267068
- Igsf21: (TS23, RNA in situ) PMID:21267068
- Islr2: (TS22, RNA in situ) PMID:17953485
- Itch: (TS22, RNA in situ) PMID:34321999
- Itpk1: (TS23, RNA in situ) PMID:21267068
- Itpr1: (TS22, RNA in situ) PMID:21862448; (TS24, RNA in situ) PMID:21862448; 1 more
- Kbtbd4: (TS23, RNA in situ) PMID:21267068
- Kcna6: (TS23, RNA in situ) PMID:21267068
- Kcnj11: (TS23, RNA in situ) PMID:21267068
- Kcnk1: (TS23, RNA in situ) PMID:21267068
- Kcnk10: (TS23, RNA in situ) PMID:23236211
- Kcnk9: (TS23, RNA in situ) PMID:23236211
- Kcnt2: (TS22, immunohistochemistry) PMID:21862448; (TS23, immunohistochemistry) PMID:21862448; 1 more
- Kif20b: (TS22, immunohistochemistry) PMID:23864681
- Kitl: (TS23, RNA in situ) PMID:21267068
- Klf7: (TS23, RNA in situ) PMID:21267068
- Klhl29: (TS23, RNA in situ) PMID:21267068
- L1cam: (TS20, immunohistochemistry) PMID:8875322; (TS20, immunohistochemistry) PMID:1723996; 2 more
- Leng9 (leukocyte receptor cluster (LRC) member 9): (TS23, RNA in situ) PMID:21267068
- Lgi1: (TS22, RNA in situ) PMID:34321999
- Lhx1 (LIM homeobox protein 1): (TS21, RNA in situ) PMID:19923199; (TS20, RNA in situ) PMID:19923199; 3 more
- Lhx5: (TS21, RNA in situ) PMID:19923199; (TS22, RNA in situ) PMID:19923199; 1 more
- Lhx6: (TS24, RNA in situ) PMID:21220100; (TS22, RNA in situ) PMID:21220100; 9 more
- Lmo4: (TS23, RNA in situ) PMID:21267068
- Lnx2: (TS23, RNA in situ) PMID:21267068
- Lpar1: (TS21, RNA in situ) PMID:21900594
- Lpar2: (TS23, RNA in situ) PMID:21267068
- Lpl: (TS23, RNA in situ) PMID:21267068
- Lratd2: (TS23, RNA in situ) PMID:21267068
- Lrfn5: (TS23, RNA in situ) PMID:21267068
- Lrp8: (TS24, immunohistochemistry) PMID:12586425
- Lrpap1 (low density lipoprotein receptor-related protein associated protein 1): (TS23, RNA in situ) PMID:21267068
- Lrrtm1 (leucine rich repeat transmembrane neuronal 1): (TS23, RNA in situ) PMID:21267068
- Lrrtm4: (TS23, RNA in situ) PMID:21267068
- Lypd1: (TS23, RNA in situ) PMID:21267068
- Macf1: (TS20, immunohistochemistry) PMID:25224226
- Magel2: (TS22, RNA in situ) PMID:27436578; (TS23, RNA in situ) PMID:21267068
- Map2: (TS24, immunohistochemistry) PMID:10920050; (TS24, immunohistochemistry) PMID:12798291; 11 more
- Mapk1ip1: (TS23, RNA in situ) PMID:21267068
- Mapt: (TS23, RNA in situ) PMID:21267068
- Mbp: (TS23, immunohistochemistry) PMID:9736652
- Mdga1: (TS21, RNA in situ) PMID:16641224
- Mecp2: (TS24, immunohistochemistry) PMID:11809720
- Med25: (TS23, RNA in situ) PMID:21267068
- Mef2c: (TS23, RNA in situ) PMID:21267068
- Mettl25: (TS23, RNA in situ) PMID:21267068
- Mgll: (TS23, RNA in situ) PMID:21267068
- Mir124a-1 (microRNA 124a-1): (TS24, RNA in situ) PMID:19883498; (TS22, RNA in situ) PMID:19883498
- Mir124a-2: (TS24, RNA in situ) PMID:19883498; (TS22, RNA in situ) PMID:19883498
- Mir124a-3: (TS22, RNA in situ) PMID:19883498; (TS24, RNA in situ) PMID:19883498
- Mllt11: (TS21, RNA in situ) PMID:24839873; (TS24, immunohistochemistry) PMID:24839873; 2 more
- Mrpl54: (TS24, RNA in situ) PMID:18055048
- Mtch1: (TS23, RNA in situ) PMID:21267068
- Mtss2: (TS22, RNA in situ) PMID:18413296
- Mtus2: (TS23, RNA in situ) PMID:21267068
- Myc: (TS23, RNA in situ) PMID:21267068
- Myt1l: (TS23, RNA in situ) PMID:9130664
- Nacc2: (TS23, RNA in situ) PMID:21267068
- Ncam1: (TS20, immunohistochemistry) PMID:1723996; (TS20, immunohistochemistry) PMID:12798291
- Ncoa2: (TS22, immunohistochemistry) PMID:11675124
- Ncor1: (TS22, RNA in situ) PMID:11030619
- Ncor2: (TS22, RNA in situ) PMID:11030619
- Ndn: (TS22, immunohistochemistry) PMID:23785149
- Ndrg1: (TS23, RNA in situ) PMID:21267068
- Ndrg2: (TS24, RNA in situ) PMID:22143493; (TS20, RNA in situ) PMID:22143493; 1 more
- Ndst1: (TS24, RNA in situ) PMID:15944372
- Nefl: (TS23, RNA in situ) PMID:21267068
- Nenf: (TS21, RNA in situ) PMID:16547973
- Neo1: (TS24, RNA in situ) PMID:23457482
- Nes: (TS22, immunohistochemistry) PMID:16154207; (TS22, immunohistochemistry) PMID:11306625; 1 more
- Neto1: (TS23, RNA in situ) PMID:15464227
- Neto2: (TS23, RNA in situ) PMID:21267068
- Neurod6: (TS23, RNA in situ) PMID:12091317
- Nfe2l3: (TS23, RNA in situ) PMID:21267068
- Nfia (nuclear factor I/A): (TS23, immunohistochemistry) PMID:18335562
- Nfib: (TS23, immunohistochemistry) PMID:18335562
- Ngfr: (TS24, immunohistochemistry) PMID:10624948
- Nhlh1: (TS23, RNA in situ) PMID:21267068
- Nin: (TS23, RNA in situ) PMID:21267068
- Nme1: (TS22, RNA in situ) PMID:17033939
- Nos1: (TS23, RNA in situ) PMID:21267068; (TS24, immunohistochemistry) PMID:12798291
- Npas1: (TS24, immunohistochemistry) PMID:15635607
- Npy: (TS22, RNA in situ) PMID:34321999
- Nr2f1: (TS22, immunohistochemistry) PMID:19160499; (TS24, immunohistochemistry) PMID:19160499; 1 more
- Nr2f2: (TS24, immunohistochemistry) PMID:19160499; (TS22, immunohistochemistry) PMID:19160499; 2 more
- Nr4a3: (TS23, RNA in situ) PMID:21267068
- Nrxn1: (TS22, RNA in situ) PMID:34321999
- Nrxn3: (TS22, RNA in situ) PMID:34321999
- Ntng2: (TS22, RNA in situ) PMID:34321999
- Ntrk2: (TS22, RNA in situ) PMID:34321999
- Ntrk3: (TS23, RNA in situ) PMID:21267068
- Nub1: (TS23, RNA in situ) PMID:21267068
- Nudc: (TS23, immunohistochemistry) PMID:11734602
- Nxph1: (TS22, RNA in situ) PMID:34321999
- Nyap1: (TS23, RNA in situ) PMID:21267068
- Pafah1b1: (TS22, RNA in situ) PMID:22522921
- Pcna: (TS23, RNA in situ) PMID:21267068
- Pcnx1: (TS23, RNA in situ) PMID:21267068
- Pde4dip (phosphodiesterase 4D interacting protein (myomegalin)): (TS22, RNA in situ) PMID:17953485
- Pdgfc: (TS24, immunohistochemistry) PMID:11744381
- Peli1: (TS23, RNA in situ) PMID:21267068
- Pex5: (TS23, RNA in situ) PMID:21267068
- Pfkl: (TS22, RNA in situ) PMID:17626619
- Pfn1: (TS22, RNA in situ) PMID:34321999
- Pgk1: (TS23, RNA in situ) PMID:21267068
- Phf21b: (TS22, RNA in situ) PMID:42000103
- Phyhip: (TS23, RNA in situ) PMID:21267068
- Pias4: (TS21, RNA in situ) PMID:10854042; (TS20, RNA in situ) PMID:10854042
- Pip4k2b: (TS22, RNA in situ) PMID:34321999
- Pla2g7: (TS23, RNA in situ) PMID:21267068
- Plagl1: (TS24, RNA in situ) PMID:11578877; (TS22, RNA in situ) PMID:11578877
- Plppr1: (TS23, RNA in situ) PMID:16144631; (TS24, RNA in situ) PMID:16144631
- Plxdc2: (TS23, knock-in reporter) PMID:17280871
- Plxna1: (TS22, RNA in situ) PMID:15661641
- Plxna2: (TS22, RNA in situ) PMID:15661641
- Plxna3: (TS22, RNA in situ) PMID:15661641
- Plxna4 (plexin A4): (TS22, RNA in situ) PMID:15661641
- Plxnb1: (TS22, RNA in situ) PMID:15661641
- Plxnb2: (TS22, RNA in situ) PMID:15661641
- Pnn: (TS22, immunohistochemistry) PMID:16427813; (TS20, immunohistochemistry) PMID:16427813; 4 more
- Ppp1r16b: (TS23, RNA in situ) PMID:21267068
- Prdm12 (PR domain containing 12): (TS23, RNA in situ) PMID:21267068
- Prickle1: (TS23, RNA in situ) PMID:21267068
- Prkar1b: (TS23, RNA in situ) PMID:21267068
- Prkce: (TS23, RNA in situ) PMID:21267068
- Prkg1: (TS22, immunohistochemistry) PMID:16154207
- Prrc2b: (TS23, RNA in situ) PMID:21267068
- Prune1: (TS22, RNA in situ) PMID:17033939
- Ptk2 (PTK2 protein tyrosine kinase 2): (TS24, immunohistochemistry) PMID:12941275
- Ptpn4: (TS23, RNA in situ) PMID:21267068
- Ptprm: (TS22, RNA in situ) PMID:34321999
- Ptpro: (TS23, RNA in situ) PMID:21267068
- Rack1: (TS21, immunohistochemistry) PMID:16414032
- Rapgef5: (TS20, RNA in situ) PMID:14643017
- Rbfox1: (TS23, RNA in situ) PMID:21346316
- Rbm48: (TS23, RNA in situ) PMID:21267068
- Rbms1: (TS23, immunohistochemistry) PMID:35754370
- Rcan2: (TS22, immunohistochemistry) PMID:21862448; (TS22, RNA in situ) PMID:34321999; 2 more
- Rcc1: (TS23, RNA in situ) PMID:21267068
- Reln: (TS21, immunohistochemistry) PMID:17651422; (TS21, immunohistochemistry) PMID:15548577; 41 more
- Rgmb: (TS24, RNA in situ) PMID:23457482
- Rgs16 (regulator of G-protein signaling 16): (TS23, RNA in situ) PMID:21267068
- Rgs4: (TS23, RNA in situ) PMID:21267068
- Rhou: (TS24, RNA in situ) PMID:18055048
- Rmp64: (TS23, RNA in situ) PMID:21267068
- Rnf7: (TS24, knock-in reporter) PMID:30269386
- Robo1: (TS21, immunohistochemistry) PMID:19366869
- Robo2: (TS21, immunohistochemistry) PMID:19366869; (TS23, immunohistochemistry) PMID:18054781
- Robo3: (TS21, immunohistochemistry) PMID:19366869; (TS20, immunohistochemistry) PMID:19366869
- Rprm: (TS23, RNA in situ) PMID:21267068
- Rspo3: (TS20, RNA in situ) PMID:37651925; (TS22, RNA in situ) PMID:37651925
- Rtn4rl2: (TS23, RNA in situ) PMID:21267068
- Rybp: (TS24, immunohistochemistry) PMID:16055728
- Ryr1: (TS21, immunohistochemistry) PMID:11860456; (TS22, immunohistochemistry) PMID:11860456; 1 more
- Ryr2: (TS22, immunohistochemistry) PMID:11860456; (TS21, immunohistochemistry) PMID:11860456
- S100a10: (TS22, RNA in situ) PMID:34321999
- Satb2: (TS23, immunohistochemistry) PMID:30201687
- Sbf1: (TS23, RNA in situ) PMID:21267068
- Scg3: (TS23, RNA in situ) PMID:21267068
- Sec14l1: (TS23, RNA in situ) PMID:21267068
- Sec24d: (TS23, RNA in situ) PMID:21267068
- Sel1l3 (sel-1 suppressor of lin-12-like 3 (C. elegans)): (TS23, RNA in situ) PMID:21267068
- Selenop: (TS24, RNA in situ) PMID:18956332; (TS23, RNA in situ) PMID:18956332
- Sema4f: (TS24, RNA in situ) PMID:21945643
- Sema6a: (TS22, RNA in situ) PMID:34321999; (TS23, RNA in situ) PMID:9204478; 1 more
- Sgtb: (TS23, RNA in situ) PMID:21267068
- Sh3bp4: (TS23, RNA in situ) PMID:21267068
- Shf: (TS23, RNA in situ) PMID:21267068
- Sik1: (TS23, RNA in situ) PMID:21267068
- Siral2: (TS23, RNA in situ) PMID:21267068
- Slc17a5: (TS23, immunohistochemistry) PMID:16023578
- Slc17a6: (TS23, RNA in situ) PMID:17651422; (TS21, RNA in situ) PMID:17651422; 1 more
- Slc17a7: (TS23, immunohistochemistry) PMID:17651422; (TS21, RNA in situ) PMID:17651422
- Slc1a1: (TS23, RNA in situ) PMID:21267068
- Slc20a1: (TS23, RNA in situ) PMID:21267068
- Slc32a1: (TS22, RNA in situ) PMID:34321999
- Slc35b4: (TS22, RNA in situ) PMID:21862448
- Slc45a3: (TS23, RNA in situ) PMID:21267068
- Slc6a1: (TS22, RNA in situ) PMID:34321999; (TS23, RNA in situ) PMID:21267068
- Slc7a4: (TS23, RNA in situ) PMID:21267068
- Slf1: (TS23, RNA in situ) PMID:21267068
- Slitrk3: (TS22, RNA in situ) PMID:21862448; (TS22, RNA in situ) PMID:34321999
- Snca: (TS24, immunohistochemistry) PMID:19885730; (TS23, immunohistochemistry) PMID:9648883; 1 more
- Sncb: (TS23, immunohistochemistry) PMID:9648883
- Snhg11: (TS23, RNA in situ) PMID:21267068
- Sowaha: (TS22, RNA in situ) PMID:18799682
- Sox13: (TS23, immunohistochemistry) PMID:15896852
- Sox4os: (TS23, RNA in situ) PMID:26802803
- Spef1: (TS23, RNA in situ) PMID:21267068
- Sphkap (SPHK1 interactor, AKAP domain containing): (TS22, RNA in situ) PMID:34321999
- Srf: (TS22, immunohistochemistry) PMID:19398467
- Sst: (TS23, RNA in situ) PMID:17953485; (TS22, RNA in situ) PMID:17953485; 1 more
- St6galnac5: (TS23, RNA in situ) PMID:21267068
- Stam2: (TS24, RNA in situ) PMID:22143071; (TS24, knock-in reporter) PMID:22143071
- Stk32b: (TS23, RNA in situ) PMID:21267068
- Stmn3: (TS23, RNA in situ) PMID:21267068
- Stx12: (TS24, immunohistochemistry) PMID:12172780
- Sv2b: (TS23, RNA in situ) PMID:21862448; (TS23, RNA in situ) PMID:21267068; 2 more
- Svop: (TS22, RNA in situ) PMID:17953485
- Sybu: (TS23, RNA in situ) PMID:21267068
- Tbc1d8: (TS23, RNA in situ) PMID:21267068
- Tbr1: (TS22, immunohistochemistry) PMID:25085881; (TS22, immunohistochemistry) PMID:30861578
- Tcp11l2: (TS23, RNA in situ) PMID:21267068
- Tenm1: (TS22, RNA in situ) PMID:21651764
- Tle4: (TS22, RNA in situ) PMID:8892234
- Tmem108: (TS23, RNA in situ) PMID:21267068
- Tmem14c: (TS23, RNA in situ) PMID:21267068
- Tmem178: (TS23, RNA in situ) PMID:21267068
- Tmem50b: (TS23, RNA in situ) PMID:21267068
- Trim9: (TS22, RNA in situ) PMID:17953485
- Trmt112: (TS24, RNA in situ) PMID:22685353
- Trp73: (TS22, immunohistochemistry) PMID:25085881; (TS23, immunohistochemistry) PMID:15525772; 3 more
- Tspan13: (TS24, RNA in situ) PMID:18055048
- Tspyl2 (TSPY-like 2): (TS23, immunohistochemistry) PMID:16374801
- Ttc39b: (TS23, RNA in situ) PMID:21267068
- Tubb3: (TS22, immunohistochemistry) PMID:16154207; (TS22, immunohistochemistry) PMID:10920050; 5 more
- Tulp4: (TS23, RNA in situ) PMID:21267068
- Tyro3 (TYRO3 protein tyrosine kinase 3): (TS23, RNA in situ) PMID:21267068
- Ube2e1: (TS24, RNA in situ) PMID:22783725; (TS22, RNA in situ) PMID:22783725
- Unc5a: (TS23, RNA in situ) PMID:21267068
- Unc5b: (TS23, RNA in situ) PMID:21267068
- Usp25: (TS21, RNA in situ) PMID:10644437
- Vangl2: (TS24, immunohistochemistry) PMID:16962386
- Vash1: (TS23, RNA in situ) PMID:21267068
- Vldlr: (TS23, RNA in situ) PMID:21267068; (TS24, immunohistochemistry) PMID:12586425
- Vrk2: (TS23, RNA in situ) PMID:21267068
- Washc5: (TS23, RNA in situ) PMID:21267068
- Wdr45: (TS23, immunohistochemistry) PMID:34799629
- Wdr83: (TS23, immunohistochemistry) PMID:41381792
- Wnt5b: (TS23, RNA in situ) PMID:21267068
- Zcchc12: (TS22, RNA in situ) PMID:21862448; (TS22, RNA in situ) PMID:34321999; 1 more
- Zdhhc2: (TS23, RNA in situ) PMID:21862448; (TS22, RNA in situ) PMID:34321999
- Zfp462: (TS23, RNA in situ) PMID:17207666; (TS24, RNA in situ) PMID:17207666
- Zfp57: (TS22, RNA in situ) PMID:42000103
- Zfp7: (TS22, RNA in situ) PMID:42000103
- Zfp703: (TS23, RNA in situ) PMID:21267068
- Zgpat: (TS23, RNA in situ) PMID:21267068
- Zic1: (TS22, RNA in situ) PMID:34321999
- Zscan26: (TS23, RNA in situ) PMID:21267068
